Organism: Mus musculus
Source: Gene Ontology annotations
Aspect: molecular function
Evidence codes: IDA direct assay; IEA electronic annotation

Genes annotated directly (3):
- Stbd1: enables, IEA
- Gpcpd1 (glycerophosphocholine phosphodiesterase 1): enables, IEA
- Epm2a (epilepsy, progressive myoclonic epilepsy, type 2 gene alpha): enables, IDA PMID:15102711; IEA

GO term: starch binding
Binding to starch.
Identifier: GO:2001070
Parent terms: is a polysaccharide binding
